PHIP-related behavioral problems-intellectual disability-obesity-dysmorphic features syndrome
Homo sapiens, Orphanet rare diseases and associated genes

A rare genetic multiple congenital anomalies/dysmorphic syndrome characterized by variable developmental delay and intellectual disability, overweight or obesity, behavioral abnormalities (including hyperactivity, aggressive behavior, anxiety, mood disorder, or autistic features), and facial dysmorphism (such as high forehead, full eyebrows and/or synophrys, upturned nose, and fleshy ears, among others). Additional reported manifestations are hypotonia, ocular anomalies, anomalies of the fingers and toes, joint hypermobility, or abnormal pigmentation. Brain imaging may show mild nonspecific abnormalities.

Identifier: ORPHA:589905
Parent terms: is a Syndromic obesity; is a Multiple congenital anomalies/dysmorphic syndrome-intellectual disability; is a Genetic multiple congenital anomalies/dysmorphic syndrome-intellectual disability; is a Rare neurologic disease with psychiatric involvement

Associated genes (1):
- PHIP (PHIP subunit of CUL4-Ring ligase complex): disease-causing germline mutation(s), PMID:29209020
